# NONHSAG018100

Organism: Homo sapiens
Source: miEAA, NPInter mature

microRNAs (27):
hsa-miR-103a-2-5p hsa-miR-135b-5p hsa-miR-141-3p hsa-miR-152-3p hsa-miR-15b-5p hsa-miR-16-1-3p hsa-miR-195-3p hsa-miR-200a-5p hsa-miR-200c-3p hsa-miR-21-3p hsa-miR-216a-3p hsa-miR-217-5p hsa-miR-219a-5p hsa-miR-30b-3p hsa-miR-30d-3p hsa-miR-30e-3p hsa-miR-338-3p hsa-miR-33a-3p hsa-miR-33b-3p hsa-miR-362-5p hsa-miR-3681-3p hsa-miR-424-5p hsa-miR-4782-5p hsa-miR-497-3p hsa-miR-500b-5p
hsa-miR-503-3p hsa-miR-590-3p
